# PMC1479345__F5

Organism: Homo sapiens
Source: Harmonizome dataset PFOCR Pathway Figure Associations 2024
Set type: pathway
Association: protein-pathway associations extracted from figures in published literature
Measurement: association by literature curation

How dietary arachidonic- and docosahexaenoic- acid rich oils differentially affect the murine hepatic transcriptome. (Pathway Figure Optical Character Recognition, )

Genes (9):
DCT, DVL2, OAT, PLK1, SF3A1, SF3A2, TCF7, TFE3, TUBB3

Study: PMC1479345
Link: https://pfocr.wikipathways.org/figures/PMC1479345__F5.html
